CDKL5 (cyclin dependent kinase like 5)
Homo sapiens, KEA3, prePPI library

Content: binding partners predicted by PrePPI

Interacting proteins (203):
AAK1, ABL1, ABL2, ACVR1B, AKT1, ALK, APP, ATM, AURKA, AXIN1, BMPR2, BMX, BRAF, BRCA1, CAD, CAMK2B, CAMKK2, CAMKV, CCNA1, CCNA2, CCNB1, CCND1, CCND3, CCNE1, CCNP,
CCNT1, CDK12, CDK13, CDK14, CDK15, CDK2, CDK4, CDK5, CDK5R1, CDK5R2, CDK6, CDK9, CDKL5, CHEK1, CHUK, CLK1, CLK3, CLK4, CNTD1, CSNK1E, CSNK1G2, CSNK1G3, CSNK2A1, CSNK2A2, CSNK2A3,
DHX16, DHX38, DYRK1A, DYRK1B, EGFR, EIF2AK1, EIF2AK2, EIF2AK3, EP300, ERBB2, ERBB3, ERN1, FER, FGFR2, FLT3, FYN, GPALPP1, GRB2, GRK1, GRK2, GRK5, GSK3A, GSK3B, HDGFL2, IBTK,
IGF1R, ILK, INSR, INSRR, IRAK1, IRAK3, ITK, JAK1, JAK2, JUN, KALRN, KIT, KLHL20, KSR1, LATS2, LIMK1, LMTK1, LMTK2, LMTK3, LRRK2, LYN, MACF1, MAP2K7, MAP3K1, MAP3K10,
MAP3K11, MAP3K12, MAP3K13, MAP3K20, MAP3K21, MAP3K3, MAP3K5, MAP3K8, MAP3K9, MAP4K4, MAPK1, MAPK15, MAPK3, MAPK6, MAPK7, MAPK8, MAPK9, MAPKAPK2, MAST1, MAST4, MECP2, MGMT, MINK1, MOK, MRE11,
MTOR, MYO3A, NBN, NEK2, NEK6, NLK, NLRP12, NOTCH1, NTRK3, PAK1, PAK2, PAK4, PDGFRA, PDGFRB, PDPK1, PHKG2, PIM1, PLK1, PLS3, PRKAA1, PRKACA, PRKCA, PRKCB, PRKCD, PRKCE,
PRKCQ, PRKD1, PRKG2, PTK2, PTK2B, RABL6, RAD50, RAF1, RIPK1, ROCK1, RPS6KA4, RPS6KC1, SAR1B, SERPINB8, SFN, SIK3, SKIC2, SRC, SRPK2, STAT1, STK11, STK25, STK3, STK35, STK4,
STK40, STRADA, SYK, TAF1, TAOK1, TAOK2, TAOK3, TGFBR1, TNIK, TNK1, TRAF6, TRIB3, TRIM28, TRPM7, TSSK2, UBAP2, UHMK1, ULK1, VRK1, VRK2, WNK2, YES1, YWHAB, YWHAE, YWHAG,
YWHAQ, YWHAZ, ZAP70
